17404395-TableS1d
Homo sapiens, Harmonizome dataset GeneSigDB Published Gene Signatures

Study: PMID:17404395
Link: http://genesigdb.org/genesigdb/signaturedetail.jsp?signatureId=17404395-TableS1d
Set type: PubMedID
Association: gene-PubMedID associations by PubMedID of publication reporting gene signature
Measurement: association by data aggregation

Genes (89):
ADAM15 ADH1B ANKFY1 ANPEP BAX BCL7B CBLIF CD276 CORO2A CORO6 CRCP DDAH1 DIAPH1 EIF2S3 EIF4A3 EIF5A EMSY FAM217B FBXO11 FBXO27 FCER1A FGF12 GDNF GNG8 GNS
GOLGA4 GSR GTF2I HCG11 HDC HLA-C HMGCS1 HOXB8 HSPB1 KCNK12 KCNN3 KDELR1 KIF5C LSS MED6 MIER2 MRPL45 MYH9 NDUFV3 NET1 NPC1 OPTC PABPC1 PAPOLA PCNX1
PGAM1 PHGDH PITRM1 POMC POPDC2 PPP1R17 PPP1R9B PPP4C PRRC2A PSAP PTBP3 PTGER1 PTK2B PTPN11 PTPN14 RAB11B RAB38 RAB3A RAB9B RGS2 RPS4X SDHAF4 SEC61A1 SLC38A2 SLC43A3
SLK SMARCD2 SMYD3 SRRT STXBP5 TNFRSF12A TNKS2 TRPV2 TSNAX TTTY6 TUB UHMK1 USP10 VCY
